Organism: Mus musculus
Source: PANTHER Pathway, Enrichment Map gene sets
Note: members projected from human orthologs

Genes (30):
Adcy2, Adcy7, Creb1, Gnai1, Gnai2, Gnai3, Gnal, Gnao1, Gnb1, Gnb2, Gnb3, Gnb4, Gnb5, Gng10, Gng12, Gng2, Gng3, Gng4, Gng7, Gng8, Gngt2, Oprd1, Oprm1, Pdyn, Penk,
Prkaca, Prkacb, Prkar2a, Prkar2b, Prkx

Pathway: Enkephalin release
Identifier: P05913
